Organism: Rattus norvegicus
Source: Rat Genome Database disease ontology annotations
Evidence codes: ISO sequence orthology

Genes annotated directly (1):
- Ebp (EBP, cholestenol delta-isomerase): ISO from OMIM; ISO from ClinVar PMID:18414213

Disease: MEND syndrome
A lipid metabolism disorder characterized by a defect in sterol biosynthesis that results in variable features including intellectual disability, short stature, scoliosis, digital abnormalities, cataracts, and dermatologic abnormalities that has material basis in hemizygous mutation in EBP on chromosome Xp11.23.
Identifier: DOID:0111865
Synonyms: EBP-related condition; male EBP disorder with neurological defects; male EBP disorder with neurologic defects; MEND
Parent terms: is a X-linked recessive disease; is a intellectual disability; is a steroid inherited metabolic disorder; is a syndrome; is a lipid metabolism disorder
